Organism: Homo sapiens
Source: Rat Genome Database disease ontology annotations
Evidence codes: EXP inferred from experiment; IAGP association of genotype and phenotype; ISO sequence orthology; ISS sequence or structural similarity

Genes annotated directly (1):
- GJA1 (gap junction protein alpha 1): EXP from CTD PMID:12457340; IAGP from ClinVar; IAGP from OMIM; 14 more

Further genes annotated to more specific terms (1):
COL11A2

Disease: oculodentodigital dysplasia
A syndrome characterized by craniofacial, neurologic, limb and ocular abnormalities.
Identifier: DOID:0060291
Synonyms: oculo-dento-digital dysplasia; oculodentodigital syndrome; Oculo-Dento-Osseous Dysplasia; Oculodentoosseous Dysplasia; ODDD; ODD syndrome
Parent terms: is a syndactyly; is a syndrome; is a Congenital Foot Deformities; is a Eye Abnormalities; is a Craniofacial Abnormalities; is a Tooth Abnormalities
Child terms with annotated genes: Oculodentodigital Dysplasia, Autosomal Recessive (2)
